Addison's disease
Rattus norvegicus, Alliance of Genome Resources disease annotations

An adrenal cortical hypofunction that is characterized by insufficient steroid hormone production by the adrenal glands.

Identifier: DOID:13774
Synonyms: Addison disease; Addison disease, chronic adrenal insufficiency; Addisons disease; adrenal aplasia; adrenal hypoplasia; familial hypoadrenocorticism
Parent terms: is a adrenal cortical hypofunction; is a autoimmune disease; is a Adrenal Insufficiency
Evidence codes: IEA electronic annotation

Associated genes (7):
- RT1-Db1 (RT1 class II, locus Db1): implicated via orthology, IEA based on HLA-DRB1 (Hsa)
- RT1-Bb (RT1 class II, locus Bb): implicated via orthology, IEA based on HLA-DQB1 (Hsa)
- RT1-Db2 (RT1 class II, locus Db2): implicated via orthology, IEA based on HLA-DRB1 (Hsa)
- Clec16a (C-type lectin domain containing 16A): implicated via orthology, IEA based on CLEC16A (Hsa)
- RT1-B (RT1 class II, locus B): implicated via orthology, IEA based on HLA-DQB1 (Hsa)
- Ciita (class II, major histocompatibility complex, transactivator): implicated via orthology, IEA based on CIITA (Hsa)
- Ptpn22 (protein tyrosine phosphatase, non-receptor type 22): implicated via orthology, IEA based on PTPN22 (Hsa)
